Organism: Drosophila melanogaster
Source: Alliance of Genome Resources disease annotations
Evidence codes: IEA electronic annotation

Associated genes (2):
- Chi (Chip): implicated via orthology, IEA based on Ldb1 (Mmu)
- CG4328 (uncharacterized protein): implicated via orthology, IEA based on LMX1B (Hsa), Lmx1b (Mmu)

Disease: nail-patella syndrome
A syndrome characterized by nail dysplasia and absent or hypoplastic patellae that has material basis in heterozygous mutation in the LMX1B gene on chromosome 9q33.3.
Identifier: DOID:9467
Synonyms: Fong disease; hereditary onychoostedysplasia; Hereditary Onycho-Osteodysplasia; Hereditary Osteo-Onychodysplasia; iliac horn syndrome; NPS
Parent terms: is a autosomal dominant disease; is a syndrome; is a arthropathy; is a nail disease; is a Multiple Abnormalities
